Organism: Homo sapiens
Source: Gene Ontology annotations
Aspect: biological process
Evidence codes: IBA biological aspect of ancestor; IDA direct assay; IEA electronic annotation; IMP mutant phenotype; ISS sequence or structural similarity; NAS non-traceable author statement

Genes annotated directly (63):
- KHDRBS1 (KH RNA binding domain containing, signal transduction associated 1): involved in, IMP PMID:36537190
- SGF29 (SAGA complex associated factor 29): involved in, NAS PMID:11564863
- CLK3 (CDC like kinase 3): involved in, IDA PMID:9637771; IBA; IEA
- TADA1 (transcriptional adaptor 1): involved in, NAS PMID:11564863
- TAF10 (TATA-box binding protein associated factor 10): involved in, NAS PMID:11564863
- CELF1 (CUGBP Elav-like family member 1): involved in, IDA PMID:16946708
- CDK11A (cyclin dependent kinase 11A): involved in, IDA PMID:12501247; IDA PMID:18216018
- TADA3 (transcriptional adaptor 3): involved in, NAS PMID:11564863
- SUPT20H (SPT20 homolog, SAGA complex component): involved in, NAS PMID:11564863
- CCNL2 (cyclin L2): involved in, IDA PMID:18216018
- ESRP2: involved in, IDA PMID:19285943; IBA
- TAF9 (TATA-box binding protein associated factor 9): involved in, NAS PMID:11564863
- HNRNPF (heterogeneous nuclear ribonucleoprotein F): involved in, IDA PMID:20526337; IMP PMID:9111328; IBA
- AHNAK (AHNAK nucleoprotein): involved in, IBA; IEA; ISS (has input UniProtKB:E9Q616) PMID:21940993
- MBNL3: involved in, IDA PMID:15257297; IBA; IEA
- CLK1 (CDC like kinase 1): involved in, IMP PMID:19168442; IBA; IEA
- RBFOX1 (RNA binding fox-1 homolog 1): involved in, IEA
- HOXB-AS3 (HOXB cluster antisense RNA 3): involved in, IMP PMID:28985503
- CLK4 (CDC like kinase 4): involved in, IMP PMID:19168442; IBA; IEA
- CCAR2 (cell cycle and apoptosis regulator 2): involved in, IDA PMID:22446626
- RBM38 (RNA binding motif protein 38): involved in, IDA PMID:19285943; IBA
- RBMY1C (RNA binding motif protein Y-linked family 1 member C): involved in, IMP (has input TRA2B) PMID:10749975
- TRA2B (transformer 2 beta homolog): involved in, IMP PMID:10749975
- SUPT7L (SPT7 like, STAGA complex subunit gamma): involved in, NAS PMID:11564863
- MYOD1 (myogenic differentiation 1): involved in, IDA (has input ANXA7) PMID:10672515
- AFF2 (ALF transcription elongation factor 2): involved in, IMP PMID:19136466; IBA; IEA
- SUPT3H (SPT3 homolog, SAGA and STAGA complex component): involved in, NAS PMID:11564863
- RBFOX3 (RNA binding fox-1 homolog 3): involved in, IEA
- SF3B5: involved in, NAS PMID:11564863
- SRRM4 (serine/arginine repetitive matrix 4): involved in, ISS; IBA; IEA
- ESRP1: involved in, IDA PMID:19285943; IBA; IEA
- SON (SON DNA and RNA binding protein): involved in, IMP PMID:27545680
- TAF6L (TATA-box binding protein associated factor 6 like): involved in, NAS PMID:11564863
- ZNF326 (zinc finger protein 326): involved in, IDA PMID:22446626; IMP PMID:22446626
- TRRAP (transformation/transcription domain associated protein): involved in, NAS PMID:11564863
- HNRNPLL (heterogeneous nuclear ribonucleoprotein L like): involved in, IBA; IEA
- CLK2 (CDC like kinase 2): involved in, IDA PMID:9637771; IBA; IEA
- AKAP17A (A-kinase anchoring protein 17A): involved in, IMP PMID:19840947; IBA
- HNRNPH1 (heterogeneous nuclear ribonucleoprotein H1): involved in, IDA PMID:16946708; IBA
- ATXN7L3 (ataxin 7 like 3): involved in, NAS PMID:11564863
- MBNL1: involved in, IDA PMID:15257297; IDA PMID:16946708; IBA; IEA
- FASTK (Fas activated serine/threonine kinase): involved in, IDA PMID:17135269; IMP PMID:17592127
- TAF5L (TATA-box binding protein associated factor 5 like): involved in, NAS PMID:11564863
- RBM20 (RNA binding motif protein 20): involved in, IBA; IEA
- USP22 (ubiquitin specific peptidase 22): involved in, NAS PMID:11564863
- HNRNPA1 (heterogeneous nuclear ribonucleoprotein A1): involved in, IDA PMID:28985503
- SNRNP70 (small nuclear ribonucleoprotein U1 subunit 70): involved in, IMP PMID:2467746; IEA
- MBNL2: involved in, IDA PMID:15257297; IDA PMID:16946708; IBA; IEA
- FUS (FUS DNA/RNA binding protein): involved in, IDA PMID:25453086; IDA PMID:27731383
- RBFOX2 (RNA binding fox-1 homolog 2): involved in, IEA
- ATXN7 (ataxin 7): involved in, NAS PMID:11564863
- SF3B3: involved in, NAS PMID:11564863
- PPP3CA-DT (PPP3CA divergent transcript): involved in, IDA PMID:32440474
- TAF12 (TATA-box binding protein associated factor 12): involved in, NAS PMID:11564863
- METTL4 (methyltransferase 4, N6-adenosine): involved in, IMP PMID:31913360
- HNRNPL (heterogeneous nuclear ribonucleoprotein L): involved in, IBA; IEA
- ENY2 (ENY2 transcription and export complex 2 subunit): involved in, NAS PMID:11564863
- KAT2B (lysine acetyltransferase 2B): involved in, NAS PMID:11564863
- PQBP1 (polyglutamine binding protein 1): acts upstream of or within, IMP PMID:23512658
- TADA2B (transcriptional adaptor 2B): involved in, NAS PMID:11564863
- FAM50A (family with sequence similarity 50 member A): involved in, IMP PMID:32703943
- KAT2A (lysine acetyltransferase 2A): involved in, NAS PMID:11564863
- CCNL1 (cyclin L1): involved in, IDA PMID:12501247

Genes annotated directly: involved in, IBA (12):
ZNF638 RBM12B PRX RBM12 HNRNPH2 AHNAK2 PTBP3 GRSF1 PTBP1 HNRNPH3 PTBP2 ZC3H10

Genes annotated directly: involved in, ISS; IEA (5):
- ILDR1 (immunoglobulin like domain containing receptor 1)
- ILDR2 (immunoglobulin like domain containing receptor 2)
- BRDT (bromodomain testis associated)
- SRSF1
- RRP1B (ribosomal RNA processing 1B)

Complexes and other annotated entities (5):
- SAGA complex, KAT2B variant: involved in, NAS PMID:11564863
- Cyclin L1-CDK11A(p110) complex: involved in, IDA PMID:12501247
- DBIRD complex: involved in, IDA PMID:22446626
- Cyclin L2-CDK11A(p110) complex: involved in, IDA PMID:18216018
- SAGA complex, KAT2A variant: involved in, NAS PMID:11564863

Further genes annotated to more specific terms (113):
- JMJD6 (jumonji domain containing 6, arginine demethylase and lysine hydroxylase)
- REST (RE1 silencing transcription factor)
- ERN1 (endoplasmic reticulum to nucleus signaling 1)
- PRPF8 (pre-mRNA processing factor 8)
- SLC38A2 (solute carrier family 38 member 2)
- CLNS1A (chloride nucleotide-sensitive channel 1A)
- PIK3R1 (phosphoinositide-3-kinase regulatory subunit 1)
- SRSF10
- SRSF6
- RPS26 (ribosomal protein S26)
- PRMT5 (protein arginine methyltransferase 5)
- BANP (BTG3 associated nuclear protein)
- KHDRBS3 (KH RNA binding domain containing, signal transduction associated 3)
- RBM7 (RNA binding motif protein 7)
- CDK11B (cyclin dependent kinase 11B)
- RBMY1A1 (RNA binding motif protein Y-linked family 1 member A1)
- ACIN1 (apoptotic chromatin condensation inducer 1)
- SRRM1 (serine and arginine repetitive matrix 1)
- SRSF2
- NOVA2
- NCBP1 (nuclear cap binding protein subunit 1)
- TIAL1 (TIA1 cytotoxic granule associated RNA binding protein like 1)
- LARP7 (La ribonucleoprotein 7, transcriptional regulator)
- DYRK1A (dual specificity tyrosine phosphorylation regulated kinase 1A)
- SRPK1 (SRSF protein kinase 1)
- RBMX (RNA binding motif protein X-linked)
- RBM39 (RNA binding motif protein 39)
- NSRP1
- HABP4 (hyaluronan binding protein 4)
- FAM120A (family with sequence similarity 120 member A)
- SMU1 (SMU1 DNA replication regulator and spliceosomal factor)
- SRSF9
- HNRNPK (heterogeneous nuclear ribonucleoprotein K)
- PRDX6 (peroxiredoxin 6)
- SNRPB (small nuclear ribonucleoprotein polypeptides B and B1)
- RBM15B (RNA binding motif protein 15B)
- RBM22 (RNA binding motif protein 22)
- SNRPD1 (small nuclear ribonucleoprotein D1 polypeptide)
- CELF6 (CUGBP Elav-like family member 6)
- SNRPD2 (small nuclear ribonucleoprotein D2 polypeptide)
- FMR1 (fragile X messenger ribonucleoprotein 1)
- SNRNP200 (small nuclear ribonucleoprotein U5 subunit 200)
- WTAP (WT1 associated protein)
- RBM11 (RNA binding motif protein 11)
- SRPK2 (SRSF protein kinase 2)
- RBM25 (RNA binding motif protein 25)
- THUMPD2 (THUMP domain 2 tRNA and snRNA guanosine methyltransferase)
- RPS13 (ribosomal protein S13)
- RBM23 (RNA binding motif protein 23)
- SNW1 (SNW domain containing 1)
- PCBP4 (poly(rC) binding protein 4)
- CELF3 (CUGBP Elav-like family member 3)
- POLR2A (RNA polymerase II subunit A)
- DDX17 (DEAD-box helicase 17)
- RBPMS (RNA binding protein, mRNA processing factor)
- METTL16 (methyltransferase 16, RNA N6-adenosine)
- SRSF5
- SRSF8
- KHDRBS2 (KH RNA binding domain containing, signal transduction associated 2)
- SNRPF (small nuclear ribonucleoprotein polypeptide F)
- ANGEL2 (angel homolog 2)
- RBM8A (RNA binding motif protein 8A)
- TMBIM6 (transmembrane BAX inhibitor motif containing 6)
- WDR77 (WD repeat domain 77)
- SRSF4
- SRSF12
- RPS6KB1 (ribosomal protein S6 kinase B1)
- SNRPE (small nuclear ribonucleoprotein polypeptide E)
- SRSF7
- CWC22 (CWC22 spliceosome associated protein)
- C1QBP (complement C1q binding protein)
- SNRPD3 (small nuclear ribonucleoprotein D3 polypeptide)
- ARB2A (ARB2 cotranscriptional regulator A)
- ZBTB7A (zinc finger and BTB domain containing 7A)
- TIA1 (TIA1 cytotoxic granule associated RNA binding protein)
- STH (saitohin)
- SETX (senataxin)
- SRSF3
- RBM24 (RNA binding motif protein 24)
- MAGOH (mago homolog, exon junction complex subunit)
- U2AF2 (U2 small nuclear RNA auxiliary factor 2)
- HNRNPU (heterogeneous nuclear ribonucleoprotein U)
- RBM4 (RNA binding motif protein 4)
- EFTUD2 (elongation factor Tu GTP binding domain containing 2)
- RNPS1 (RNA binding protein with serine rich domain 1)
- CELF2 (CUGBP Elav-like family member 2)
- RBM47 (RNA binding motif protein 47)
- RBPMS2 (RNA binding protein, mRNA processing factor 2)
- SAP18 (Sin3A associated protein 18)
- RBM5 (RNA binding motif protein 5)
- DDX5 (DEAD-box helicase 5)
- CELF5 (CUGBP Elav-like family member 5)
- RBM4B (RNA binding motif protein 4B)
- FAM120A2P (family with sequence similarity 120A2, pseudogene)
- ARGLU1 (arginine and glutamate rich 1)
- SAP30BP (SAP30 binding protein)
- DAZAP1 (DAZ associated protein 1)
- RBM15 (RNA binding motif protein 15)
- QKI (QKI, KH domain containing RNA binding)
- YTHDC1 (YTH N6-methyladenosine RNA binding protein C1)
- SFSWAP
- ZPR1 (ZPR1 zinc finger)
- SNRPG (small nuclear ribonucleoprotein polypeptide G)
- CELF4 (CUGBP Elav-like family member 4)
- THRAP3 (thyroid hormone receptor associated protein 3)
- AAR2
- HSPA1A (heat shock protein family A (Hsp70) member 1A)
- RBM14 (RNA binding motif protein 14)
- PUF60
- H1-2 (H1.2 linker histone, cluster member)
- NUP98 (nucleoporin 98 and 96 precursor)
- NOVA1
- H1-3 (H1.3 linker histone, cluster member)

GO term: regulation of RNA splicing
Any process that modulates the frequency, rate or extent of RNA splicing, the process of removing sections of the primary RNA transcript to remove sequences not present in the mature form of the RNA and joining the remaining sections to form the mature form of the RNA.
Identifier: GO:0043484
Parent terms: is a regulation of gene expression; is a regulation of primary metabolic process
Regulates: regulates RNA splicing
Child terms with annotated genes: negative regulation of RNA splicing (33); positive regulation of RNA splicing (32); regulation of mRNA splicing, via spliceosome (114)
